dilated cardiomyopathy 2G
Xenopus laevis, Alliance of Genome Resources disease annotations

A dilated cardiomyopathy that is characterized by early-onset severe dilated cardiomyopathy that progresses rapidly to heart failure in the neonatal period without evidence of intervening hypertrophy and that has material basis in homozygous or compound heterozygous mutation in the LMOD2 gene on chromosome 7q31.

Identifier: DOID:0081163
Synonyms: CMD2G; LMOD2-RELATED CONDITION
Parent terms: is a autosomal recessive disease; is a dilated cardiomyopathy
Evidence codes: IEA electronic annotation

Associated genes (2):
- lmod2.S (leiomodin 2 S homeolog): implicated via orthology, IEA based on LMOD2 (Hsa)
- lmod2.L (leiomodin 2 L homeolog): implicated via orthology, IEA based on LMOD2 (Hsa)
